Organism: Macaca mulatta
Source: Gene Ontology annotations
Aspect: molecular function
Evidence codes: IBA biological aspect of ancestor; IEA electronic annotation

Genes annotated directly (2):
- AIFM3 (apoptosis inducing factor mitochondria associated 3): enables, IBA
- RNLS (renalase, FAD dependent amine oxidase): enables, IBA; IEA

Genes annotated directly: enables, IEA (9):
AIFM1 LOC721639 MIOX ND4L NDOR1 NDUFS1 NDUFS2 NDUFS3 NDUFS8

Further genes annotated to more specific terms (60):
CRYZ ERICH3 ND3 NQO1 CBR1 KMO CYB5R2 ND2 PYROXD1 A0A5F7ZMJ4 ADH4 ND6 A0A5K1VQ37 TXNRD1 NDUFV1 A0A5F7ZY77 A0A5F8A9R9 AIFM2 POR NDUFV2 ENOX1 SELENOW NQO2 A0A5F7Z7D4 A0A5F8AG34
NDUFB7 NDUFS4 ND4 NOX3 CYB5R3 NOX5 NDUFA10 MTRR NDUFS7 LOC711440 CYB5R5 NOX4 MICAL1 CBR4 CYBB AKR1C1 VAT1L CYBA DUOX1 ND1 DUOX2 CBR3 NCF1 CYB5R4 NCF2
TP53I3 A0A5F8A9X5 RTN4IP1 FMO5 H9H4D5 VAT1 ND5 NOX1 DCXR CYB5R1

GO term: oxidoreductase activity, acting on NAD(P)H
Catalysis of an oxidation-reduction (redox) reaction in which NADH or NADPH acts as a hydrogen or electron donor and reduces a hydrogen or electron acceptor.
Identifier: GO:0016651
Parent terms: is a oxidoreductase activity
Child terms with annotated genes: NADH dehydrogenase activity (30); NADPH dehydrogenase activity (9); oxidoreductase activity, acting on NAD(P)H, heme protein as acceptor (8); oxidoreductase activity, acting on NAD(P)H, quinone or similar compound as acceptor (42); oxidoreductase activity, acting on NAD(P)H, oxygen as acceptor (16); methylselenol reductase activity (1); methylseleninic acid reductase activity (1)
